Bullous pemphigoid
Homo sapiens, Enrichr library Rare Diseases AutoRIF Gene Lists

Set type: genes associated with a disease
Resource: https://amp.pharm.mssm.edu/geneshot/

Genes (109):
- ABO (ABO, alpha 1-3-N-acetylgalactosaminyltransferase and alpha 1-3-galactosyltransferase)
- ACE (angiotensin I converting enzyme)
- ADA (adenosine deaminase)
- ADAM17 (ADAM metallopeptidase domain 17)
- AFP (alpha fetoprotein)
- AGA (aspartylglucosaminidase)
- BAD (BCL2 associated agonist of cell death)
- BCR (BCR activator of RhoGEF and GTPase)
- C1S (complement C1s)
- C2 (complement C2)
- C3 (complement C3)
- C4B (complement C4B (Chido/Rodgers blood group))
- C5 (complement C5)
- C7 (complement C7)
- C9 (complement C9)
- CA2 (carbonic anhydrase 2)
- CASP3 (caspase 3)
- CAST (calpastatin)
- CCL11 (C-C motif chemokine ligand 11)
- CCL17 (C-C motif chemokine ligand 17)
- CCL18 (C-C motif chemokine ligand 18)
- CCL24 (C-C motif chemokine ligand 24)
- CCL26 (C-C motif chemokine ligand 26)
- CCL5 (C-C motif chemokine ligand 5)
- CCR4 (C-C motif chemokine receptor 4)
- CD163 (CD163 molecule)
- CD19 (CD19 molecule)
- CD2 (CD2 molecule)
- CD200 (CD200 molecule)
- CD22 (CD22 molecule)
- CD27 (CD27 molecule)
- CD274 (CD274 molecule)
- CD4 (CD4 molecule)
- CD40 (CD40 molecule)
- CD5 (CD5 molecule)
- COIL (coilin)
- COL17A1 (collagen type XVII alpha 1 chain)
- COL18A1 (collagen type XVIII alpha 1 chain)
- COL7A1 (collagen type VII alpha 1 chain)
- CTAGE1 (cutaneous T cell lymphoma-associated antigen 1)
- CXCL10 (C-X-C motif chemokine ligand 10)
- DSC1 (desmocollin 1)
- DSC3 (desmocollin 3)
- DSG1 (desmoglein 1)
- DSG3 (desmoglein 3)
- DSP (desmoplakin)
- DST (dystonin)
- ECD (ecdysoneless cell cycle regulator)
- EGF (epidermal growth factor)
- EPCAM (epithelial cell adhesion molecule)
- F2 (coagulation factor II, thrombin)
- FAS (Fas cell surface death receptor)
- FOXP3 (forkhead box P3)
- FRY (FRY microtubule binding protein)
- GAN (gigaxonin)
- GPI (glucose-6-phosphate isomerase)
- HGF (hepatocyte growth factor)
- HLA-A (major histocompatibility complex, class I, A)
- HLA-B (major histocompatibility complex, class I, B)
- HLA-DQA1 (major histocompatibility complex, class II, DQ alpha 1)
- HLA-DQB1 (major histocompatibility complex, class II, DQ beta 1)
- HLA-DRB1 (major histocompatibility complex, class II, DR beta 1)
- HP (haptoglobin)
- ICAM1 (intercellular adhesion molecule 1)
- IL10 (interleukin 10)
- IL13 (interleukin 13)
- IL17C (interleukin 17C)
- IL18 (interleukin 18)
- IL6 (interleukin 6)
- ITCH (itchy E3 ubiquitin protein ligase)
- KIT (KIT proto-oncogene, receptor tyrosine kinase)
- LAD1 (ladinin 1)
- LAMB3 (laminin subunit beta 3)
- LAMC2 (laminin subunit gamma 2)
- LAT (linker for activation of T cells)
- LPP (LIM domain containing preferred translocation partner in lipoma)
- MACF1 (microtubule actin crosslinking factor 1)
- MBP (myelin basic protein)
- MIF (macrophage migration inhibitory factor)
- MIP (major intrinsic protein of lens fiber)
- MKI67 (marker of proliferation Ki-67)
- MMP9 (matrix metallopeptidase 9)
- MSC (musculin)
- MSN (moesin)
- MYC (MYC proto-oncogene, bHLH transcription factor)
- PALM (paralemmin)
- PAM (peptidylglycine alpha-amidating monooxygenase)
- PDCD1 (programmed cell death 1)
- PLAUR (plasminogen activator, urokinase receptor)
- PLEC (plectin)
- PNP (purine nucleoside phosphorylase)
- POLE (DNA polymerase epsilon, catalytic subunit)
- POMC (proopiomelanocortin)
- PPL (periplakin)
- PRKN (parkin RBR E3 ubiquitin protein ligase)
- RAC1 (Rac family small GTPase 1)
- RHO (rhodopsin)
- SCT (secretin)
- SRC (SRC proto-oncogene, non-receptor tyrosine kinase)
- SRI (sorcin)
- STAR (steroidogenic acute regulatory protein)
- STAT6 (signal transducer and activator of transcription 6)
- TF (transferrin)
- TGFB1 (transforming growth factor beta 1)
- TNF (tumor necrosis factor)
- TNFSF13B (TNF superfamily member 13b)
- TNN (tenascin N)
- TTPA (alpha tocopherol transfer protein)
- VIP (vasoactive intestinal peptide)
